# beta thalassemia

Organism: Homo sapiens
Source: Rat Genome Database disease ontology annotations
Evidence codes: EXP inferred from experiment; IAGP association of genotype and phenotype; IDA direct assay; IEP expression pattern; IMP mutant phenotype; ISO sequence orthology; ISS sequence or structural similarity

A thalassemia characterized by the reduced or absent synthesis of the beta globin chains of hemoglobin.

Genes annotated directly (39):
- TNNT2 (troponin T2, cardiac type): IAGP from ClinVar PMID:10085122
- COL1A1 (collagen type I alpha 1 chain): IAGP PMID:12803121
- GSR (glutathione-disulfide reductase): IEP PMID:20126808
- HBB (hemoglobin subunit beta): EXP from CTD PMID:16755567; IAGP from ClinVar; IAGP from OMIM; 199 more | treatment, IMP PMID:16631345
- HBS1L (HBS1 like translational GTPase): IAGP PMID:18839276
- CAD (carbamoyl-phosphate synthetase 2, aspartate transcarbamylase, and dihydroorotase): EXP from CTD PMID:38827
- GATA1 (GATA binding protein 1): treatment, IDA PMID:16696909
- LOC107133510: IAGP from ClinVar; IAGP from ClinVar PMID:10870887; IAGP from ClinVar PMID:11559932; 8 more
- CFB (complement factor B): IEP PMID:6914868
- GH1 (growth hormone 1): treatment, IDA PMID:2045623
- LOC106099062: IAGP from ClinVar PMID:10815781; IAGP from ClinVar PMID:11074564; IAGP from ClinVar PMID:11425418; 4 more
- ABCC6 (ATP binding cassette subfamily C member 6): ISO PMID:21281810
- HBA2 (hemoglobin subunit alpha 2): EXP from CTD PMID:17292142; IAGP from ClinVar PMID:11410420
- TERT (telomerase reverse transcriptase): IEP PMID:18466174
- IGFBP3 (insulin like growth factor binding protein 3): IEP PMID:9666877
- LCN2 (lipocalin 2): EXP from CTD PMID:16755567
- PJVK (pejvakin): IAGP from ClinVar PMID:17301963
- HAMP (hepcidin antimicrobial peptide): EXP from CTD PMID:16755567; IEP PMID:23905873 | treatment, ISO PMID:17299088
- HP (haptoglobin): IEP PMID:22885163
- DHODH (dihydroorotate dehydrogenase (quinone)): EXP from CTD PMID:38827
- HFE (homeostatic iron regulator): IAGP PMID:14703689; IAGP PMID:17160266
- APOE (apolipoprotein E): IEP PMID:22705320
- UMPS (uridine monophosphate synthetase): EXP from CTD PMID:38827
- LOC110006319: IAGP from ClinVar PMID:10870887; IAGP from ClinVar PMID:23431002
- TFR2 (transferrin receptor 2): EXP from CTD PMID:16755567; ISO PMID:16755567
- LOC106099063: IAGP from ClinVar
- TNF (tumor necrosis factor): IAGP PMID:19103526
- APOB (apolipoprotein B): IEP PMID:9180253
- BCL11A (BCL11 transcription factor A): IAGP PMID:22258351 | severity, IAGP PMID:23541515; IAGP PMID:25751242 | treatment, IDA PMID:25574177
- CACNA1H (calcium voltage-gated channel subunit alpha1 H): EXP from CTD PMID:31542421
- TFRC (transferrin receptor): EXP from CTD PMID:16755567; ISO PMID:16755567
- IL1A (interleukin 1 alpha): IEP PMID:21576933
- EPO (erythropoietin): EXP from CTD PMID:16225658
- HLA-DQB1 (major histocompatibility complex, class II, DQ beta 1): IAGP PMID:12513847
- PON1 (paraoxonase 1): IEP PMID:26608512
- KLF1 (KLF transcription factor 1): ISS from MouseDO
- GSTT1 (glutathione S-transferase theta 1): susceptibility, IAGP PMID:19838709
- IL6 (interleukin 6): IEP PMID:23905873
- LOC109951029: IAGP from ClinVar

Shown not to apply (1):
- HFE : no association, IAGP PMID:17160266

Further genes annotated to more specific terms (28):
- HBD (hemoglobin subunit delta)
- HBG1 (hemoglobin subunit gamma 1)
- HBG2 (hemoglobin subunit gamma 2)
- INS (insulin)
- LOC130005080
- LOC130005082
- LOC130005096
- LOC130005102
- LOC130005107
- LOC130005109
- LOC130005111
- LOC130005114
- LOC130005119
- LOC130005124
- LOC130005126
- LOC130005129
- LOC130005134
- LOC130005140
- LOC130005142
- LOC130005154
- LOC130005155
- LOC130005158
- LOC130005160
- LOC130005166
- LOC130005176
- LOC130005178
- LOC130005180
- LOC130005181

Identifier: DOID:12241
Synonyms: Beta-thalassemia, lermontov type; beta thalassemias; beta Type Microcytemia; beta Type Microcytemias; beta Type Thalassemia; beta Type Thalassemias
Parent terms: is a thalassemia
Child terms with annotated genes: autosomal dominant beta thalassemia (2); beta-thalassemia major (7); beta-thalassemia intermedia (1); delta beta-thalassemia (30); X-linked thrombocytopenia with beta-thalassemia (1)
